Hyperkyphosis
Homo sapiens, Enrichr library DisGeNET

Set type: genes associated with a disease
Resource: https://www.disgenet.org

Genes (156):
PDE11A, NSD2, IDUA, SLC52A3, ROR2, CPLX1, MAGEL2, BAZ1B, L1CAM, COMP, HES7, UPF3B, RUNX2, TRAPPC2, PWRN1, PPIB, ATP6V0A2, DLL3, GLB1, PUS1, AIP, ZMPSTE24, CCN6, MGME1, SETD5,
FUCA1, ABCC6, FKBP10, COL12A1, ASXL2, TOR1A, HERC1, UBA1, CRLF1, RAB3GAP2, GPR101, PTEN, GBA1, PHF6, CLIP2, B3GALT6, RIPPLY2, ERLIN2, MECP2, TFAP2A, YARS2, CANT1, KY, SNRPB, PIK3R2,
AUTS2, ZBTB20, RAB18, GALNS, ACP5, NOTCH3, NSDHL, NONO, LFNG, ASAH1, SNRPN, GNAS, NPR2, BGN, COL6A3, CCDC22, ROBO3, DYM, ERCC8, MKRN3-AS1, LMNA, FGFRL1, SON, WASHC5, COL2A1,
SEC24D, MKRN3, TBX5, SLC26A2, ARID1B, ATP7A, PIEZO2, TPI1, LIMK1, CBS, AGA, RFC2, KLC2, PMM2, PLOD1, KIF22, NXN, PLOD2, LETM1, GTF2IRD1, NDN, SNORD115-1, CTBP1, PWAR1, ALDH3A2,
COL1A2, PIK3CA, BIN1, ERCC6, HSPG2, TBC1D20, SLC5A7, CHRNG, GTF2I, RPS6KA3, POLD1, FHL1, NELFA, SNORD116-1, TRPV4, SIL1, TBL2, USP8, NPAP1, SNHG14, PRKAR1A, EZH2, TNFRSF11B, VPS37A, CLCF1,
MESP2, MFN2, IDS, HERC2, AIFM1, AKT1, GNPTG, SH3PXD2B, RET, COL6A2, RAB3GAP1, KANSL1, OCRL, HGD, PTCH1, COL11A2, LAS1L, P3H1, FKRP, P4HB, ACTB, SCARB2, SHROOM4, FOXG1, EBP,
CUL4B, ELN, COL1A1, ALMS1, COL6A1, FGFR3
